# PD189172

Organism: Homo sapiens
Source: Probes & Drugs

Targets (8):
- GRIN1 (glutamate ionotropic receptor NMDA type subunit 1): biochemical pActivity 5.66
- GRIN2A (glutamate ionotropic receptor NMDA type subunit 2A): biochemical pActivity 5.66
- GRIN2B (glutamate ionotropic receptor NMDA type subunit 2B): biochemical pActivity 5.66
- GRIN2C (glutamate ionotropic receptor NMDA type subunit 2C): biochemical pActivity 5.66
- GRIN2D (glutamate ionotropic receptor NMDA type subunit 2D): biochemical pActivity 5.66
- GRIN3A (glutamate ionotropic receptor NMDA type subunit 3A): biochemical pActivity 5.66
- GRIN3B (glutamate ionotropic receptor NMDA type subunit 3B): biochemical pActivity 5.66
- SCN2A (sodium voltage-gated channel alpha subunit 2): biochemical pActivity 6.96
